Therapeutic Target Database, clinical trial target

Drugs by highest clinical status
Phase 3: CPI-0610 (inhibitor)
Phase 2: ZEN-3694
Phase 1/2: BMS-986158 (inhibitor); INCB054329; INCB057643; ODM-207; OTX-015 (inhibitor)
Phase 1: PLX51107 (inhibitor); BI 894999 (inhibitor); RG6146 (inhibitor); Mivebresib (inhibitor); GS-5829 (inhibitor); FT-1101 (inhibitor); CC-90010 (inhibitor); RO6870810; ZEN003694; CC-90010; GSK2820151; BAY 1238097; CC-95775; GSK525762 (inhibitor); (+)-JQ1 (inhibitor)
Patented: PMID26924192-Compound-53 (inhibitor); Isoxazole-based bicyclic compound 4 (inhibitor); Tetra-hydro-quinoline derivative 4 (inhibitor); Isoxazole-based bicyclic compound 17 (inhibitor); Quinazolinone derivative 3 (inhibitor); Isoxazole-based bicyclic compound 19 (inhibitor); Isoxazole-based bicyclic compound 5 (inhibitor); Isoxazole-based bicyclic compound 6 (inhibitor); Dihydropyrido pyrazinone compound 1 (inhibitor); Isoxazole-based bicyclic compound 8 (inhibitor); Isoxazole-based bicyclic compound 7 (inhibitor); PMID26924192-Compound-51 (inhibitor); Isoxazole-based bicyclic compound 13 (inhibitor); Quinazolinone derivative 4 (inhibitor); PMID26924192-Compound-52 (inhibitor); Isoxazole-based bicyclic compound 9 (inhibitor); Pyrimido-indole derivative 1 (inhibitor); Quinazolinone derivative 5 (inhibitor); PMID26924192-Compound-50 (inhibitor); Pyrimido-indole derivative 2 (inhibitor); PMID26924192-Compound-57 (inhibitor); Isoxazole-based bicyclic compound 3 (inhibitor); Pyrimido-indole derivative 3 (inhibitor); Isoxazole-based bicyclic compound 14 (inhibitor); Isoxazole-based bicyclic compound 18 (inhibitor); Isoxazole-based bicyclic compound 10 (inhibitor); PMID26924192-Compound-56 (inhibitor); PMID26924192-Compound-54 (inhibitor); Isoxazole-based bicyclic compound 1 (inhibitor); Tetra-hydro-quinoline derivative 3 (inhibitor); Isoxazole-based bicyclic compound 15 (inhibitor); PMID26924192-Compound-55 (inhibitor); Isoxazole-based bicyclic compound 16 (inhibitor); Tetra-hydro-quinoline derivative 2 (inhibitor); Isoxazole-based bicyclic compound 11 (inhibitor); Isoxazole-based bicyclic compound 12 (inhibitor); Isoxazole-based bicyclic compound 2 (inhibitor)

Synonyms: Bromodomain and Extra Terminal protein
Target: Bromodomain and extraterminal domain protein (BET)
